Organism: Mus musculus
Source: Enrichr library MGI Mammalian Phenotype Level 4 2024
Set type: genes associated with a phenotype
Resource: http://www.informatics.jax.org/

Genes (201):
Bex3, Rtl5, Slc41a3, Nek8, Bmp4, Tph2, Wdhd1, ZNF236, Il21r, Katnal1, Naa10, Cys1, Wdr11, Msh3, Efna5, Itch, Cx3cr1, Rpl12, Foxc1, Ift88, Evi2b, Fmo5, Sptb, Vrk3, Fah,
Grn, Aadac, Iglon5, Pdk2, Fosb, Tgfbr3, Rbbp4, Tulp3, Ambn, Gdf10, Zfand6, Trim9, Ndrg3, Spz1, C1qtnf1, Crlf2, Epha3, Lrrtm2, Robo2, Sinhcaf, Cimap1d, Esrp1, Hmx2, Sdccag8, Il1r1,
Aqp11, Zfp354a, Acot1, Nphs1, Fryl, Agpat2, Rit1, Spred2, Arhgef16, Cln8, Ffar3, H4c16, Tcf25, Sptbn1, Prkab1, Notch3, Acvr2b, Bcat2, Plxnb1, Pgbd5, Pkhd1, Wnt2b, Clcnka, Fgd5, H1f0,
Col27a1, Plg, Ubtf, Gak, Rrm2b, Wwtr1, Atp8b1, Nol3, B9d1, Gpc3, Zc3h8, Gcdh, Zbed4, Cacna2d2, Edc3, C1ql2, Kcnh6, Scarb2, Six1, Lep, Cdh11, Ryk, Afdn, Slc37a4, Fa2h,
Zfp503, Lancl2, Chsy3, Hif1an, Slc3a1, Arl3, G6pc1, Gnptab, Polr1b, RNASET2, Adamts1, Lepr, Sbf1, Adamts18, Nt5e, C3ORF70, Btg1, Lmod3, Sugp1, Ighmbp2, Fbxo5, Gpld1, Gsr, Ccn3, Rtn4rl2,
Lgi3, Marchf3, Faim2, Bcl2, Sfmbt2, Ica1, Mink1, Stim1, Tgfbr2, Ncf1, Tns1, Gapvd1, Bicc1, Ptcd2, Pkd1, Gcgr, Timp3, Nme1-nme2, Ephb1, Hmbox1, Rpe, Cnot7, Plxnc1, Dmp1, Tnfrsf11b,
Pde1a, Fads2, Serpina5, 6430548M08Rik, Pkd2, Abca5, Nphp3, Maf, Vstm2a, Pnkp, Sox21, Ebf2, Timm13, Chd5, Sclt1, Erap1, Msto1, Luc7l, Slc30a4, Cdc42, GULOP, Ecscr, Ldb3, Mks1, Adrb2,
Hsd11b2, Ybx3, Tcf21, Slit2, Igf2r, Alms1, ZNF469, Amer1, Vps33a, Sptan1, Krt2, Gpr155, Paqr5, Klhl6, Calcoco1, Slc26a9, Rhpn1, Khsrp, Plcb1, Larp1, Bscl2, Vamp4, Lama5, Cxcr4, Padi4,
Col6a3

Set: Enlarged Kidney MP:0003068
